microRNA set: Plaur
Species: Mus musculus
Database: miEAA, miRTarBase mature

microRNAs (9):
mmu-miR-1192 mmu-miR-1264-3p mmu-miR-338-5p mmu-miR-344d-3p mmu-miR-344e-3p mmu-miR-369-3p mmu-miR-374b-5p mmu-miR-410-3p mmu-miR-495-3p
